Organism: Homo sapiens
Source: Harmonizome dataset Guide to Pharmacology Chemical Ligands of Receptors
Set type: ligand (chemical)
Association: receptor-ligand (chemical) associations by expert curation
Measurement: association by literature curation

Genes (9):
ADRA1A, ADRA1B, ADRA1D, HTR1B, HTR2A, HTR2B, HTR2C, HTR6, HTR7

Gene set: mianserin
Link: http://www.guidetopharmacology.org/GRAC/LigandDisplayForward?ligandId=135
